# congenital glutamine deficiency

Organism: Rattus norvegicus
Source: Alliance of Genome Resources disease annotations
Evidence codes: IEA electronic annotation

An amino acid metabolic disorder characterized by onset at birth of encephalopathy, lack of normal development, seizures, and hypotonia associated with variable brain abnormalities that has material basis in homozygous mutation in the GLUL gene on chromosome 1q25.3.

Associated genes (1):
- Glul (glutamate-ammonia ligase): implicated via orthology, IEA based on GLUL (Hsa)

Identifier: DOID:0070544
Synonyms: CONGENITAL BRAIN DYSGENESIS DUE TO GLUTAMINE SYNTHETASE DEFICIENCY; GLND; Glutamine synthase deficiency, congenital systemic; Glutamine synthetase deficiency, congenital systemic
Parent terms: is a autosomal recessive disease; is a amino acid metabolic disorder
